GO term: poly(A)-dependent snoRNA 3'-end processing
Species: Candida albicans SC5314
Database: Gene Ontology annotations
Description: Any process involved in forming the mature 3' end of a snoRNA molecule linked to prior polyadenylation of the 3'-end of the precursor snoRNA.
Identifier: GO:0071051
Synonyms: polyadenylation-dependent snoRNA 3'-end processing
Parent terms: is a sno(s)RNA 3'-end processing
Aspect: biological process
Evidence codes: IBA biological aspect of ancestor

Genes annotated directly: involved in, IBA (6):
- CAALFM_C403740WA (exosome non-catalytic core subunit)
- CAALFM_CR02550CA (exosome non-catalytic core subunit)
- RRP6 (exosome nuclease subunit)
- CAALFM_C402090CA (exosome non-catalytic core subunit)
- CAALFM_C206660WA (exosome non-catalytic core subunit)
- CAALFM_C101160CA (exosome non-catalytic core subunit)
